# positive regulation of cellular protein metabolic process (GO:0032270)

Organism: Caenorhabditis elegans
Source: WormEnrichr library GO Biological Process GeneRIF Predicted zscore
Set type: genes predicted for the term from their co-expression with genes already linked to it

Genes (200):
T28D6.4, pde-4, max-1, camt-1, Y43F8C.3, tpa-1, mpz-1, unc-82, C26D10.6, unc-14, gfrl-1, klp-4, dgk-1, W06H8.6, nhx-4, dnbp-1, unc-36, unc-33, rgs-6, unc-2, unc-64, tax-6, egl-8, pde-1, gpcp-1,
unc-41, ZC190.4, dep-1, slo-1, apa-2, F21D12.3, unc-13, cla-1, olrn-1, sup-37, egl-15, hlh-30, nlg-1, unc-43, unc-104, aex-3, unc-10, lin-14, dlk-1, rbc-1, lgc-39, sad-1, jnk-1, nkb-1, bar-1,
unc-49, zfh-2, mgl-2, unc-9, hlb-1, zoo-1, F28E10.1, kin-1, lin-2, fmil-1, egl-2, dyn-1, cpna-5, bam-2, kcc-2, dmsr-8, zag-1, unc-103, egl-19, gbb-1, cfi-1, plx-2, shn-1, ncr-1, C34F6.10,
rhgf-1, egl-10, nrx-1, nhr-88, unc-73, toe-4, B0198.3, frm-3, acy-3, wdr-62, hir-1, sipa-1, kin-2, slo-2, lim-9, cest-26, rig-3, pes-7, syd-1, hda-4, ncx-2, ckr-2, wdfy-3, unc-79, T23F2.2,
syg-1, unc-68, pan-1, clip-1, Y54G2A.26, H10E21.5, lfi-1, rbf-1, jph-1, lev-10, T13H5.1, unc-7, atgp-1, F43B10.1, ptp-3, unc-53, fln-2, H11E01.3, unc-80, abts-3, jac-1, rig-6, ncs-2, cca-1, bug-1,
K09F5.6, egl-44, daf-5, K05F1.6, hif-1, F32B5.7, rpm-1, DH11.5, qui-1, lin-18, gei-1, unc-83, ceh-18, nca-2, pry-1, pde-6, gap-1, spv-1, cdh-1, par-1, exc-7, tub-2, dyc-1, frm-7, rskn-2,
ccb-1, vhp-1, unc-44, spc-1, trk-1, ace-2, ptp-1, K02A6.3, marc-5, nlr-1, mlk-1, saeg-1, sem-4, madd-2, ilcr-1, klc-2, rpy-1, deb-1, tom-1, unc-70, dgk-5, sma-9, plc-1, unc-16, tmc-1,
kin-29, exc-5, mrp-1, nep-21, mca-3, inx-1, pdfr-1, pitp-1, nep-2, lin-59, gpa-7, daf-4, ptl-1, glt-4, twk-2, ida-1, zfp-1, mig-39, xbx-5, nep-11, T12A7.2, mef-2, soc-2, F28C1.3, Y64G10A.7
